Organism: Homo sapiens
Source: Harmonizome dataset JASPAR Predicted Human Transcription Factor Targets 2025
Set type: transcription factor
Association: target gene-transcription factor associations predicted using known transcription factor binding site motifs
Measurement: association by computational motif search

Genes (2067):
H4C15, SLC39A13-AS1, CD300C, PTTG1IP, MAFK, H3C7, PINX1, SND1, CLTRN, BLOC1S4, JARID2, SMIM10L2B, LONP1, PPP1R15A, FAM174C, MMAB, TFDP3, TPGS1, NAPSA, ZNF511-PRAP1, SEC14L3, MMP28, MROH8, AZIN2, GOLGA2,
TMED7-TICAM2, GBA1, VMAC, SLC25A23, COMMD3-BMI1, CCNI, WDR55, BRD1, VPS26C, EHD2, STOM, BEND3, ISCA1, SOX8, LMF1, SEC14L5, FAM163B, SACK1H, AK1, GOLGA6L7, PHF7, NABP1, ITM2C, SNRPD2, BRAF,
GIGYF1, AMZ1, YWHAG, SHOX, PRPF3, P4HA2, ZNF547, GZF1, ARMC9, LINC02762, ZNF723, EXOSC10, DIABLO, SH3GLB2, ZNF414, DHDDS, PIDD1, ACHE, ZNF395, UACA, PKN1, H6PD, POLR2J3, CXCL16, KLF4,
CLUL1, MRPS34, PWP1, KCNJ8, JUP, SKI, PIP5KL1, GOLGA8G, CUL9, ZNF48, MCM7, PRDM15, HOOK3, STAG3, RRP1B, ACY3, GOLGA8R, GOLGA8O, USP32, TOE1, NTN4, ZNF551, BMP2K, ACTR5, THUMPD3,
MRPL37, EMD, XPNPEP3, ETFB, DENND4B, LDOC1, HACL2, ASAH1, GALNS, DDX54, SPMAP1, CLIC3, TMEM132B, PRR5-ARHGAP8, RNASEH2A, NPPC, SLC2A4, LRIF1, ZFPM1, ST20-MTHFS, RNF170, OXSR1, EMC3, WBP2, CHRFAM7A,
NPIPA2, CBX2, SACK1D, FAM193A, KAT5, DAZAP1, CNPY2, CHEK2, SLC6A4, ZSCAN1, STMN1, CHMP4B, DTD1, ZNF189, SDK1, AFG3L2, SRD5A1, NSUN2, TSTD1, TMEM50A, RSRP1, C8G, SLC20A1, ANKRD37, MYO1E,
PFKFB3, TRAP1, ARID5A, RAPGEF2, RAB11FIP3, GMDS, BEX4, MOCS1, IST1, DHX34, UPF3A, MIEN1, CACNA1B, DGCR6L, ARHGAP9, CCNK, PRXL2B, NPC1, PLEKHF1, PPP1R3G, TMEM129, TRIM11, TMEM116, AP5B1, ZMYND12,
GOLGA6L6, GOLGA6L1, GOLGA6L24, GOLGA6L26, KHSRP, P4HA3, SLC22A3, MPV17L2, INPP5A, CRKL, SRSF2, AK8, HAP1, MED29, PAF1, FBXL6, PI4KA, BCCIP, FKBP1A, NINJ1, DNAJC11, CENPX, SH3D19, FHIP1A, LMO1,
WDR37, UBE2G2, PAFAH1B2, SPRYD7, HLX, AGRN, ATP5ME, NPHS2, INPP5K, ECHDC3, ZNF616, RBBP7, PI4K2A, GIPR, GRID1, AP1S1, ATXN2, TBPL1, INSIG1, PTCHD3, ZNF746, CDKN1C, MRPL4, CYB5R1, PNMA6A,
CATSPERZ, ZNF316, TAF12, NDST2, PTER, DVL1, GCC2, LY75-CD302, BRWD1, MRPL14, VAX2, MRGBP, LEPROT, ICA1L, WIPI2, FZD9, RANGRF, CARM1, SUPT16H, RALGDS, STK24, KDM6B, TNNI3, ZBTB43, ALDH1B1,
ACSF3, TBC1D12, GNA11, RFK, COX8A, TOR1B, PTPN11, KLC3, RBM14-RBM4, HPD, MIB2, PPP1CB, GRHL1, SULT4A1, PPM1G, DYNC2I2, PARN, MEIOSIN, ZSCAN5B, PCNT, RCC1L, STMND1, GSTP1, PRPF40B, FLCN,
BIRC7, NOP14, GRK4, PPP4C, EPPK1, PSMG1, CD164L2, MATCAP1, ALKAL1, KCTD5, PSMB6, CENPVL2, SLC25A39, UHRF2, TFAP2C, MBTPS1, TMEM41B, RPP40, AGPAT3, UBAC2, LRTM2, HSPA9, PDCD6, LRP3, PRSS53,
IGHMBP2, MRPL21, STARD7, PIK3AP1, SMURF1, POLGARF, MAPRE1, MYH9, PRR13, PNCK, ST6GALNAC4, ADARB1, GPC2, TMEM161A, COL9A2, KHK, FAM32A, WNT11, MRPL33, TRIM7, METAP2, TPRA1, MLXIPL, MGLL, TJP1,
FSCN1, MED28, CAND2, GPRIN1, TOLLIP, UPF1, FRMPD1, NBPF8, PLAAT3, GOLGA8K, F8, FBXO21, PDE4C, TNNI2, MISP, PHAF1, RPS8, EN2, VPS33A, ADGRG1, LUC7L3, ACD, PARD6A, TRIP10, GGTLC1,
MRPL41, DIP2B, HNRNPM, TBC1D13, RPL6, ZNF700, BECN2, NIT1, PFDN2, NLRP1, SRGAP2, BTBD6, EIF1B, GOLGA3, SAR1A, SGK3, WDR18, BORA, STMP1, HSPG2, SLC25A29, XBP1, TIMM44, QPCTL, CEP104,
ZNRF2, WIZ, ZNF581, ZNF580, AKR1D1, KIAA0319L, TDRP, BARD1, TNRC6C, STAU2, RAB5IF, CDPF1, GTF2IRD2B, TMEM192, UBE2T, CUL7, FZR1, FADD, PTPRN2, PPP2R2D, GAS6, TCEA1, NDUFB1, ZNF57, SERPINB6,
FBXW5, MYO7A, TRIM26, DCHS2, EIF3J, OTUB1, DIPK2A, IL3RA, FAXDC2, NELFB, ATL3, ANKRD27, UBE2O, UBE2H, NIN, HECW2, HSFX1, TWSG1, XK, NDUFS8, DHX35, CSNK2A2, TACC3, PMEPA1, CTHRC1,
TIPIN, CILP2, ARHGAP1, POLD1, CTSB, DYRK3, PLXNA1, AVPI1, CA8, GNG5, EMP3, SOBP, CEP72, HOXB9, FADS2, ADH5, RNF41, AXDND1, ABCG4, GZMM, TWF1, TRAF5, CADM4, PXT1, MECR,
PRPF38B, GALP, LAMTOR2, ADAM17, DPYSL4, TTC3, PIGP, MAGI1, ZNF212, MCTS1, SWAP70, ARL10, STX1A, DDTL, ESRP1, EXTL2, SLC30A7, MFSD2B, LYPD6B, FAM161B, PIM3, DSEL, NANOS2, PHKB, USP54,
ECH1, SMIM7, VCY1B, GTF2A1, SNX1, CLCN6, POLR3K, MEF2A, MPPED1, SMAP1, TSSK4, CNBD2, PSME2, CGRRF1, TMEM9B, CHAMP1, PRR3, AK3, SURF6, ATP11B, PHLDA1, ABCC4, ZNF540, H2AC11, DLGAP1,
BAG5, COA8, YARS1, LBHD2, FOXK2, SLC12A8, COL20A1, BLOC1S3, FRAT2, ZNF417, CREBBP, ICAM2, NAT16, UQCRFS1, FURIN, SYCP2, SPTBN4, DPH6, PPP1R18, SYNGR4, FBXO33, TTC32, DDX56, GABPB2, CDC42SE1,
PURB, COA6, SCD, MSANTD3-TMEFF1, TMEM102, COLEC11, PSMA1, PDE3B, CD24, SLC35B4, PAFAH1B1, PARP12, DENND5A, PPT1, SRSF10, HS3ST6, C5, SFRP2, CTSZ, VWA7, CARD19, PTPN18, GSDMA, GSDME, FAM110A,
ARHGEF17, MTR, CHST12, TSLIG3A, SNX32, CD200, SLC15A4, PHYKPL, GNG3, SF1, PLCXD2, UQCC5, SCX, RNF168, VTI1B, MRPL23, LETM1, HSPBAP1, FAM149B1, TMEM200C, UBE2Q1, NF2, SDHA, CCDC127, ASXL3,
SUMO2, RAN, FKBP5, KIN, ATP5F1C, BIRC6, ILF3, PRSS50, LONRF1, AAR2, PCBD2, MRPL13, AMN1, TSPAN17, NOP58, SPATA2L, ATP6V1H, HOOK2, TYMS, CAB39L, SESTD1, LBX2, SPAG1, ASL, UVSSA,
RBMY1F, CARNMT1, IDI1, TPCN1, SGSM2, DRC10, SETD3, GCSH, PABPN1, QRICH2, MIMS1, RNMT, HID1, KIF26A, UBE2F, RPS6KA4, PDZD2, SOCS1, KIF6, GNB4, SLC25A33, MTHFD1, CATSPERD, PVRIG, NDUFAB1,
AMFR, YBX2, MARCHF11, BPTF, AMZ2, ARHGAP21, KLHL27, NT5C3B, STT3A, TUSC1, ITIH5, SPAG7, THNSL2, PPCS, FOSB, GPHRA, SLC26A2, SLC26A5, CAPN15, ESPL1, RAB21, SLC12A6, VPS37B, QRSL1, RTN4IP1,
GATD1, PMVK, ZNFX1, JAG2, CDK12, PDE7A, SLC25A6, CORO7-PAM16, DNAJA3, ASTN2, PITRM1, FAM246A, OTUD1, APLF, RHBDL1, H2AC19, PLK3, ASMT, ZNRF3, DENND4A, NSMF, CPPED1, NCOA5, SLC66A2, COX6B2,
CKAP2L, PPIF, TNFRSF9, RFC2, DCTD, NSUN3, ACCS, RAD23A, SEC31A, USP36, GIGYF2, ATP8B4, LZTS1, FAM131A, DHFR2, SBF2, POTEB3, SLC27A4, UBXN1, NDUFA7, CEP295, ELOVL5, CT45A8, EIF4E, LAMTOR5,
RPL7, TFCP2L1, BLTP1, RIC8B, TRIM35, PTK2B, ATXN10, IGSF8, LYSMD4, ZFP41, SHC2, POLE3, GGH, CHRNB4, MRPS23, HPS3, ZNF761, ZNF28, ZBTB44, GGA3, GRTP1, CLASP2, FUBP1, GIPC2, CBFA2T2,
USP25, PPP6C, LPAR2, GPR176, TMPPE, GLB1, OPN1MW3, C1GALT1C1, FBL, HNRNPL, CERT1, POPDC3, PGA5, RCAN3, ST13, TIRAP, MAPKAPK5, LENG8, ANKRD16, FBH1, PTK6, EPB41L2, DRAM1, ZBTB21, NINL,
AQP3, PRR35, ZFY, UCP2, BFAR, PPIA, DFFB, MRPS18B, SPTLC1, DCAF1, SLC22A4, MAGEA1, KLHL13, CSGALNACT1, INTS11, TTPAL, GNPNAT1, SH3BP4, CDC34, LRRC14B, CCDC117, ZNF169, ANKFY1, MARCKSL1, SIK3,
NAIF1, SLC25A25, STBD1, TRIM62, PLOD1, CROT, CPEB4, WASF3, DACH2, TNFSF9, TXN2, CNRIP1, ERG, HSF5, GUCA2B, HRH3, PPIL2, TTBK2, GNB2, AKAP14, SELENOM, ADORA3, PPP1R14B, GFM1, CORO1C,
EIF1AX, ABHD12B, ELOB, PSMA7, MOGAT3, SLC7A1, PRAG1, SLC38A6, TRMT5, EIF3B, SNX8, INAVA, N4BP2L2, LEMD2, RAD54L, TP73, MATK, RAD51B, RACK1, LRRC20, DBNL, MAPK11, ARHGEF4, ZNF563, KTI12,
TAF6L, KCTD7, SYNE3, RAI2, NOMO3, NOMO1, ZNF738, SLC25A13, POMT1, SLC19A1, TMEM250, RBSN, ABHD4, GOLGA6L10, DHODH, JMY, TUBB8, MESP1, GCM2, CCNT1, WDR5, SENP2, RTL5, ELP3, CRK,
CRB3, DNAJC14, H2AL3, HLCS, GPAT4, TXNDC5, RNF125, QTRT1, ADIPOR1, DYNLT1, ZNF19, NWD1, ZNHIT3, GET3, PCBP4, SLC16A5, USP44, CDT1, CYB5A, NRL, MED26, TMEM97, LOC102724560, PNN, ENSA,
PDHB, SLC41A3, SNRPE, NAPB, CENPE, AIFM2, SFTPA1, PLXND1, MCHR2, RELB, FBXO40, CCDC190, CLUH, HNF4G, EIF4EBP3, ARSD, GPR156, ZSCAN12, KCNH5, CFAP20DC, IARS1, TFDP2, RPP25, SCAMP5, POLR3H,
PBRM1, EPHA2, ERCC5, MZT1, OBP2B, LMBR1, SPATA17, HEATR5A, OXCT1, PLPP2, HMGCS1, ZNF232, ZNF541, PCDH10, NFYC, GRPEL1, SARNP, PRKX, FAM236A, IFNA13, TZMP1, PLXNA3, HSD17B10, CREB3L2, KPNA3,
RPS19, SCD5, TRIM5, OR56A3, CD59, KCNJ11, CA2, HAGH, MDH2, HOXA1, EGFL7, LSP1, TULP3, FBXL20, CERS1, HEMK1, F2RL1, DNAH9, LRRC58, EFNB3, SPG21, PPP1CA, SCAMP2, PPP1R3C, OAZ1,
JSRP1, SCAF4, BYSL, MED20, HLA-DMA, EIF3L, SGF29, LIN9, PIGF, OTUD7A, SDHAF1, BUB1B, FAM47E-STBD1, DGCR8, HOXD9, KIAA1549, TROAP, PSMD1, PSTPIP2, FGF8, MAN1C1, FADS6, MAP3K7, FOXQ1, TUBG2,
WDR89, RPAP2, GLMN, SHISA6, CLDN18, USP42, MRPL12, PGBD2, APLN, DRP2, NUDT19, GSC, COL23A1, RBM15, PPP1R1A, TCF3, EFS, SSH2, CDS2, SYAP1, MAD1L1, PRMT9, SLC35D3, MRGPRG, SOWAHC,
TET3, SCO2, SEPTIN10, UAP1L1, IQGAP1, GAL3ST3, TRAF3, TRAPPC9, TPPP, CACNB3, RITA1, HACE1, SCGB1D4, NOL4L, LIMK1, GPR179, PKD1, PDCD5, LARP4B, PRICKLE1, SHOC1, PROC, ARFGEF1, FTCDNL1, NRN1L,
PEX11B, GMCL1, SUN2, DNAL4, IFNGR1, ZNF66, PCNX4, TMUB2, CRTAP, NMI, UGDH, ZNF544, LIPT2, XRCC5, GEMIN5, PPP2R2A, QKI, ATP6V0D1, SNRPA1, TAGLN2, MMD, SOX12, PAPOLG, PDE11A, SPHK2,
RPL18, RBL1, LAGE3, RIBC2, SMC1B, TEX28, SLBP, TKTL1, MAP10, NUP50, IGF2R, HOXA5, COX6A2, ARNT2, PMM1, CENPVL3, ZNF253, TENT4B, GNAT1, ARL8A, OPRK1, DMRT1, SLC25A15, PPP2R5C, MARVELD3,
PKMYT1, MS4A3, SYT13, TUBB8B, LRRC38, FAM181B, KIAA2013, ANO9, CRPPA, LTA4H, TBC1D25, DUXA, ZNF846, MCOLN1, MLXIP, EMILIN2, DENND2A, DCDC2B, WIPF1, PLD3, PAFAH1B3, TBC1D4, OGFOD2, LONRF2, PDSS1,
ZFPL1, RAB10, NPIPA8, PTDSS1, ZSWIM3, STX6, GAPVD1, TMEM182, HMCN2, PGA3, SLC67A2, IQCF6, PPM1F, RFPL1, IFT38, TRMT61B, RGS9BP, SIVA1, SPTBN5, CRELD1, TRIM47, ARID3C, BORCS7, TOMM40, SNAPC4,
BRD9, TRIP13, SDCCAG8, FTCD, P2RY6, ARHGEF35, GALNT9, FKBP10, GAA, CIMIP7, TTC16, NOL10, VASH2, ZNF559-ZNF177, DNPH1, ALG5, MRPS17, PWP2, SCNN1D, PTPN21, IDNK, DCAF4L1, MSH2, BMPR1A, ARHGAP33,
RORA, ZNF891, MUSK, PSMB3, DVL2, PCGF2, CGNL1, SELENOS, RBP5, TP53INP1, LRIG1, TBC1D22A, CCDC85B, NKX2-3, TBC1D9B, PTBP1, DIRAS1, VN1R2, ANAPC4, RAB8A, SUPT3H, ELOVL2, PELP1, MTO1, FUNDC2,
RHEB, LGALS3, BRF1, PRR5, GRK3, SCN1B, ARHGAP22, ZMYND10, KRT80, KXD1, ANKRD33, PLCB4, DNAJC1, RXYLT1, FHIP2A, NPHP3, SH2D6, DNAAF9, CYP24A1, CBX8, HOXB1, H2AB2, IPMK, UBL4A, SLC25A3,
ZRSR2, GPATCH4, SULT6B1, NRGN, TPTE, EIF4G3, SLC25A42, CHURC1-FNTB, BAX, CT45A10, NLRX1, NLRP4, ZNF730, B3GALT5, PIGG, PRSS16, GATA4, ZNF721, GLS2, NCOA6, BIRC5, ZIK1, NADK, HRAS, GTF2F1,
TOM1, TEX51, ZNF490, COQ6, COASY, SPATA6, CCM2, RPS11, PYCR2, RPL30, STAT2, NOM1, SLC29A4, RIMKLB, DHTKD1, FERMT1, G0S2, ASPDH, JOSD2, MTHFR, LDAH, WDR47, TMEM201, GOLGA6A, CCDC74B,
ZGLP1, GOLGA8B, SLC38A2, TECPR1, EME1, DEPDC7, EDIL3, EML1, NELFCD, DOCK11, DYRK1B, ANKRD62, ZNF615, OR10H3, CC2D2A, HPS1, HMOX2, DHRS7, FAM228A, MAPK14, PRAM1, MOV10L1, MCAT, RBP7, IKZF4,
GPR108, PHF10, CUL5, ABCF3, BLOC1S6, HM13, HMGB2, METTL24, SP4, DDA1, FAAP20, CPSF2, PLEKHG6, NUP210, NAA35, USH1G, PPARGC1B, POLA2, OMA1, DNAAF3, RNASE10, B4GALT2, TMTC4, PORCN, BORCS5,
UBE3C, BCAS3, NAT10, SLC75A1, VPS16, ZNF641, RPAIN, FNBP4, CEP15, RPS7, SLC29A2, FBF1, MIDN, ANKRD30A, APOBEC3C, CSKMT, TRAPPC6A, DROSHA, LNX1, ZNF841, ZNF432, GID4, ATPAF2, CDC5L, MTCL3,
HENMT1, BMF, HNRNPH1, RAPGEF6, RABL3, RPRD2, PDZD8, ULK2, NAA40, PDZD7, RBM15B, ISM1, ABCC5, BSN, GCNT4, GPR153, TPRG1L, RRM2B, SEC24A, RPL27A, TRIM66, TASOR2, IGSF9, TMEM50B, TMEM267,
ARHGAP8, RPS6KB1, FBXO30, CFLAR, CALB1, CDH2, RPL39L, SDR16C5, ENKUR, PCDHGA8, PTPN12, HMGN1, ANAPC1, DSC3, VASN, TRA2A, GSTT4, SETX, BEND2, KDM5B, BEND4, DDAH2, NXT1, SMIM33, ODAD1,
DHDH, LAMP1, HECA, PANK1, CDC27, ADAM10, RFX2, ABHD1, S100PBP, ZIC5, TRAPPC5, TMEM41A, ATAD3A, KIF21B, WDFY3, MTCH2, CHCHD4, TMEM43, ATP6V0A2, ZNHIT1, FOXP2, NFKBIB, FSTL4, LSM12, ACTN4,
BAIAP2L1, FAM91A1, IFI30, HGFAC, HOXA9, TOP2A, SOWAHA, DCLK3, CLSTN1, ZNF865, FIZ1, CYB5D1, RAD9B, UGCG, CAVIN2, MTFR2, UBL5, SNX17, FBXL12, PRSS36, EIF2B4, PPP2CA, ESAM, MYB, P4HTM,
ZNF571, ERRFI1, PHOX2A, CYYR1, WDR33, SDHAF3, MAP2K1, LMNTD2, TWIST1, ZNF675, UQCC2, ZKSCAN2, C1QTNF12, KHDRBS2, GABRE, SGMS1, SNRPA, SOCS4, GADD45GIP1, ETHE1, FLVCR1, CLN6, CCT6B, COL16A1, KHDRBS3,
CHIC2, CLU, PPM1N, TMPRSS6, DAO, SVEP1, COG1, ZMYND19, TMEM120A, AGPAT4, RBM23, PSMA8, TRAPPC14, SNRPD3, GUCD1, TBC1D8B, KLKB1, ADAMTSL4, SIN3B, ENTPD5, PTF1A, HEXA, BBOF1, CCDC14, PIGN,
RELCH, ATP2C2, ENOPH1, HNRNPDL, PIERCE1, EXO1, RPS6KC1, HMBS, AGA, IGF1R, HCFC1R1, GRB10, SIGLEC9, CDH15, OXR1, GTF2H3, SEPSECS, EIF2B1, PI4K2B, TTC6, B3GALT6, PRRG1, SCAF1, EOLA2, CDIPT,
MYDGF, TMC6, RCCD1, CRACDL, ZFP69, RALGPS1, EIF4H, COL14A1, OR1G1, PLAGL1, RACGAP1, KIF13A, REST, MTDH, PTAR1, TARS3, DOCK2, SNX30, MADCAM1, INSM2, WTIP, TLE6, ZNF639, UROS, ZDHHC14,
RMDN3, ZNF789, CGGBP1, ETFDH, PHACTR3, ZDHHC23, HS3ST2, DMWD, ZBTB32, BCAR3, SUGP2, MEMO1, GRSF1, CMBL, NR1H2, REX1BD, SLC6A20, ALKBH2, DBNDD2, ABCD4, KLHL5, PSMD3, PIWIL1, NAXE, FAM209A,
KCTD8, AMIGO3, ADAR, GRM3, RPL26, POU5F1, FBRS, SON, FLT1, STYXL1, TMEM231, HS3ST3A1, WDR75, NLRP14, TSHR, LYNX1, SLCO4A1, NCBP3, POLR1B, CLCN7, ZBTB37, SBNO1, PKN2, TP53I11, SIM1,
NLGN1, ZNF207, BNIP3, SEMA4D, APBB3, CDK10, SLC35A4, ULK4, ADCK1, KLF17, RBBP5, ERGIC3, MARK1, GTF3C4, NRBF2, CYTH1, KLHL7, HIC1, UBE2V2, MYL11, FLII, CTPS1, BCL7C, AKAP10, SLC4A10,
USP48, OXCT2, SHLD1, SDHD, TIMM8B, PJA2, TMEM258, RYK, FEN1, EFNA3, ZNF140, PRTFDC1, ZSWIM6, OSBPL11, SNX5, USP6, ENTREP2, SNTB2, ZDHHC11B, DUSP14, PEDS1, GRIN2C, PGAM5, SLC71A2, TMEM163,
ACTN1, CES2, PCCA, CIAO2B, RAD9A, SLC12A4, ZNF821, SPINT2, SNRPF, ADAD1, KGD4, SRRT, SNN, FXYD4, TRIL, DLST, NAT14, SNAI3, KANSL1, RBMY1E, RBMY1D, SNX25, IFNGR2, SYNRG, ALKBH7,
PHF1, EFNA2, PDAP1, ZHX3, NKTR, ZNF687, BUD31, ERCC2, MAGOHB, DTNB, PDE6B, GAPDHS, NKAIN4, MAP4K2, ARFGAP1, HOMER2, MXRA7, CASP14, FAM169A, PLIN5, UBALD1, MVK, CDK9, GP1BB, WASL-DT,
GIPC1, SLC35B3, SAMD4B, GMFG, MEF2D, KLHL32, TPSAB1, HTR1D, COX20, MLLT6, KCTD20, GGTLC2, KDM2A, PICALM, CYTH3, TRPM2, SLC51A, ZDHHC19, HNF1A, CLBA1, JAKMIP1, ZNF823, CD151, ENO1, MAP2K4,
RGS12, ZNF696, ZNF416, MAN1A2, SAE1, STC2, FAM220A, SMIM10L3, SLC36A3, ENKD1, TMEM255B, HP1BP3, IGFL4, MTFP1, RIOX2, WNT7B, PROCR, KCNK3, GHSR, LMX1B, LPIN1, IQCJ-SCHIP1, CSGALNACT2, MRPL40, MYO7B,
ZZEF1, ABHD14B, CRYBB3, NXPH4, URAD, FBXW9, FBXO4, GGNBP2, FBXL13, ATP2B3, GPC5, SP9, GFPT2, CC2D1B, SLC6A15, NDEL1, NDUFB7, USP15, HLA-C, KCNIP2, XKR7, PURG, WRN, ABCA2, TSPAN12,
OR1J1, LRIG3, POLR1H, UBA6, LIPT2-AS1, FNIP1, PGM3, DHX30, VMA21, TMCC1, ECE1, ESCO1, FAM3A, CRY1, SLC35F6, CCDC136, CENPA, RHOT1, SRGAP1, GRM4, GLIPR2, DNASE1L1, FYCO1, SARDH, FTMT,
KCNH8, GNL1, H3-3B, SFTPC, SLC29A3, CRTAC1, H1-0, ACBD3, IFT57, GRIFIN, CATSPERG, GJC3, GALK1, MRPL49, FAU, WWC2, CASP1, GABARAPL2, FMOD, CCNE1, HSD11B2, KIF1C-AS1, PLA2G2C, HSD17B7, FAM170B,
CCKBR, HSPA1A, HSPA1L, ZNF766, KLF15, COPS3, ACOX1, DMXL2, CIAO2A, SLC52A2, CYCS, FOXC1, AUP1, PMS2, TELO2, PUDP, ARPC1B, MRPL34, ADAM29, ERVH48-1, ZNF569, MS4A6E, HTRA2, GFM2, DNAAF8,
DUSP12, ARHGEF7, SLC25A20, PSME3, CNBP, ZNF629, AURKAIP1, NFIX, MAP3K11, PCNX3, DGAT1, SPMIP9, HOXA10, HOXA10-HOXA9, TBCB, SH2D3C, ELOA2, PSMA5, ALDH5A1, ZNF860, CCDC43, MYO3A, MCF2L, NUP88, RASA3,
NAV3, ALDH4A1, SHLD2, EID2, GPR137, RXRA, SLC20A2, EZH2, BCL11B, TENT5C, RMND1, DCPH1, BARX1, NNAT, H2BC1, H2AC25, H2BC26, PSMB4, PSMD12, NDUFA11, NPRL2, CYB561D2, PPP1R3B, SLC4A7, WASF1,
CDC40, TMEM143, LRRC45, INVS, LAP3, EMP2, H2AX, UGGT1, RAB3A, ZNF420, ZNF444, PPP1R14C, THOP1, SLC2A1, ZNF384, ZNF695, MRPL11, CAND1, NOS1AP, ATP6V0A1, ARRDC1, DPEP2NB, PPM1K, NAF1, HS3ST5,
CD6, CHRAC1, FEM1C, CERS3, PGAM4, HTR3A, PTMS, B9D1, POFUT1, HLA-DOB, MINDY3, GAS2, ELAC2, WDR1, SUCLG1, CLYBL, RSPRY1, ECD, PSME3IP1, AKTIP, KCNK13, MAPK8IP3, ZNF84, PHGDH, RNASEH1,
CLDN34, GNA12, FRAT1, EPHA4, NKRF, PDHA1, CHD6, TLE3, SELENOO, CCNQ, SLX9, DEUP1, CHCT1, TRPC4AP, TTC38, CDK5R2, TRAF4, HEBP1, RIMBP2, METTL8, BICD1, ZNF565, LIME1, TSPAN32, CEP55,
SARAF, INHBB, AAMP, BMP8B, CCPG1, PIERCE2, TPGS2, WDR93, NXNL2, SH3GL3, PARD6B, NDUFA13, GCLM, IRX1, TEF, GPR25, ZNF304, SLC39A1, EDA2R, NEUROG2, RING1, ST18, POMGNT2, NPIPA6, FGF4,
FAM81A, PLXNB3, PSD2, GLDN, CCDC82, JRKL, TMEM243, ACY1, PHC2, KISS1, WBP1L, TCEA2, SOX18, UMPS, TMEM42, SSBP4, PCNP, UNC93A, RAB3B, MRPS35, NCAPH2, NECTIN2, HIBADH, ZNF287, SLC25A19,
PRPF31, TFPT, B9D2, TEAD3, HRCT1, GTPBP4, RPL23A, RAB34, MRPS2, EIF4E1B, SNCB, SLC5A3, ZNF41, POU4F1, CFAP410, CCNY, RNF44, ERP29, CCDC120, TCAF2, TERB1, MYO10, CARD16, UCN3, SLC37A2,
RPL10A, WDR6, IFIH1, GCA, CLDN22, DNAJA1, APTX, AP5Z1, TP53RK, ADO, DCAF12L2, BTG2, CTF1, ADRB1, TP53BP2, EIF3I, CD1E, ERICH6B, DNAJC17, AKR1B10, KCNJ4, MINAR2, KLF3, INSR, ZNF594,
GLYR1, PANK3, ZFP62, SULF2, DNAI7, B3GALNT1, CTDSP2, FIGNL1, SLC35E4, CTPS2, RHBDD1, PCARE, SMIM15, CGREF1, PRKCA, SH2D5, SRC

Gene list: PAX5
paired box 5. This gene encodes a member of the paired box (PAX) family of transcription factors. The central feature of this gene family is a novel, highly conserved DNA-binding motif, known as the paired box. Paired box transcription factors are important regulators in early development, and alterations in the expression of their genes are thought to contribute to neoplastic transformation. This gene encodes the B-cell lineage specific activator protein that is expressed at early, but not late stages of B-cell differentiation. Its expression has also been detected in developing CNS and testis and so the encoded protein may also play a role in neural development and spermatogenesis. This gene is located at 9p13, which is involved in t(9;14)(p13;q32) translocations recurring in small lymphocytic lymphomas of the plasmacytoid subtype, and in derived large-cell lymphomas. This translocation brings the potent E-mu enhancer of the IgH gene into close proximity of the PAX5 promoter, suggesting that the deregulation of transcription of this gene contributes to the pathogenesis of these lymphomas. Alternative splicing results in multiple transcript variants encoding different isoforms. [provided by RefSeq, Jul 2013] (NCBI Entrez Gene Database, 5079)
Link: https://ncbi.nlm.nih.gov/gene/5079
